# Hyperlipemia with Familial Hypercholesterolemic Xanthomatosis

Organism: Homo sapiens
Source: Rat Genome Database disease ontology annotations
Evidence codes: IAGP association of genotype and phenotype

Genes annotated directly (1):
- APOE (apolipoprotein E): IAGP from ClinVar; IAGP from ClinVar PMID:10432380; IAGP from ClinVar PMID:22949395; 1 more

Identifier: DOID:9002822
Parent terms: is a hyperlipoproteinemia type III; is a xanthomatosis
